# Human astrovirus 8 putative RNA-dependent RNA polymerase (gene: ORF1b)

Organism: Homo sapiens
Source: Enrichr library Virus-Host PPI P-HIPSTer 2020
Set type: human proteins that interact, or are predicted to interact, with a virus or viral protein
Resource: http://phipster.org/

Genes (12):
- CSNK2A1 (casein kinase 2 alpha 1)
- FN1 (fibronectin 1)
- SFN (stratifin)
- YWHAG (tyrosine 3-monooxygenase/tryptophan 5-monooxygenase activation protein gamma)
- YWHAE (tyrosine 3-monooxygenase/tryptophan 5-monooxygenase activation protein epsilon)
- TP53 (tumor protein p53)
- YWHAZ (tyrosine 3-monooxygenase/tryptophan 5-monooxygenase activation protein zeta)
- YWHAH (tyrosine 3-monooxygenase/tryptophan 5-monooxygenase activation protein eta)
- YWHAB (tyrosine 3-monooxygenase/tryptophan 5-monooxygenase activation protein beta)
- YWHAQ (tyrosine 3-monooxygenase/tryptophan 5-monooxygenase activation protein theta)
- GRB2 (growth factor receptor bound protein 2)
- SUMO2 (small ubiquitin like modifier 2)
